GO term: nicotinic acid receptor activity
Species: Mus musculus
Database: Gene Ontology annotations
Description: Combining with nicotinic acid to initiate a change in cell activity.
Identifier: GO:0070553
Synonyms: niacin receptor activity
Parent terms: is a G protein-coupled receptor activity
Aspect: molecular function
Evidence codes: IBA biological aspect of ancestor; IEA electronic annotation; ISO sequence orthology; ISS sequence or structural similarity

Genes annotated directly (1):
- Hcar2 (hydroxycarboxylic acid receptor 2): enables, ISS; IBA; ISO; IEA
